# CDX1 (caudal type homeobox 1)

Organism: Homo sapiens
Source: TransmiR v3, literature

Activated microRNAs (1):
- hsa-mir-215: PMID 25775580
